Set: G45883VE
Species: Homo sapiens
Database: Harmonizome dataset GlyGen Glycosylated Proteins
Link: https://glygen.org/glycan/G45883VE
Set type: glycan
Association: protein-ligand (chemical) associations curated from protein association studies
Measurement: association by literature curation

Genes (8):
CD59, BPNT2, LAMP2, EPO, IGHE, PODXL, CSN1S1, PIGR
